Organism: Saccharomyces cerevisiae S288C
Source: Saccharomyces Genome Database phenotype annotations

Genes whose perturbation gives this phenotype (8):
- HEM3 (hydroxymethylbilane synthase): unspecified, classical genetics, media supplemented with Tween 80 and ergosterol or delta-ami, partially reversed when media supplemented with haematoporphyrin PMID:4596057
- FUM1 (fumarase FUM1): null, classical genetics PMID:1587456
- HEM1 (5-aminolevulinate synthase): unspecified, classical genetics, media supplemented with ergosterol and Tween 80, reversed when media supplemented with delta-amino levulinic acid and partially reversed by haematopo PMID:4596057
- HEM2 (porphobilinogen synthase HEM2): unspecified, classical genetics, media supplemented with Tween 80 and ergosterol or delta-ami PMID:4596057
- GVP36 (Gvp36p): null, classical genetics, ethanol reduces growth and budding in the presence of glucose, compared to no effect on wt PMID:18156177
- SNF1 (AMP-activated serine/threonine-protein kinase catalytic subunit SNF1): reduction of function, classical genetics PMID:8322516
- SYM1 (ethanol metabolism protein): null, classical genetics PMID:16582910
- MDH2 (malate dehydrogenase MDH2): null, classical genetics PMID:1986231

Phenotype: utilization of carbon source: absent (ethanol)
Parent terms: is a utilization of carbon source: absent
